cytoplasmic side of membrane
Homo sapiens, miEAA, miRPathDB GO Cellular component mature

microRNAs (8):
- hsa-miR-199a-5p
- hsa-miR-200b-3p
- hsa-miR-200c-3p
- hsa-miR-205-5p
- hsa-miR-221-3p
- hsa-miR-4661-5p
- hsa-miR-4731-3p
- hsa-miR-4801
